Organism: Homo sapiens
Source: Enrichr library PFOCR Pathways 2023
Set type: genes read from a pathway figure of a published paper
Resource: https://pfocr.wikipathways.org/

Genes (9):
C2, C3, CCN2, CDH1, HOXD10, LIF, LIFR, PTEN, USP13

Set: PMC4157363 F1
Study: PMC4157363
